embryonic development via the syncytial blastoderm
Drosophila melanogaster, Gene Ontology annotations

The process whose specific outcome is the progression of the embryo over time, from zygote formation through syncytial blastoderm to the hatching of the first instar larva. An example of this process is found in Drosophila melanogaster.

Identifier: GO:0001700
Parent terms: is a embryo development ending in birth or egg hatching
Child terms with annotated genes: germ-band shortening (19); dorsal closure (105); head involution (37); pseudocleavage involved in syncytial blastoderm formation (10); syncytial nuclear migration (7); amnioserosa maintenance (6); garland nephrocyte differentiation (4)
Aspect: biological process
Evidence codes: HMP high-throughput mutant phenotype; IDA direct assay; IEA electronic annotation; IEP expression pattern; IMP mutant phenotype; TAS traceable author statement

Genes annotated directly (32):
- a6 (a6): involved in, IEP PMID:10546111
- ash1 (absent, small, or homeotic discs 1): involved in, IMP PMID:7982557
- Bx42 (Bx42): involved in, IMP PMID:12204255
- Cdc7 (Cdc7 kinase): involved in, IMP PMID:29746464
- Cdk1 (Cyclin-dependent kinase 1): involved in, IMP PMID:29746464
- chn (charlatan): involved in, IMP PMID:15703278
- CycB (Cyclin B): involved in, TAS PMID:14616073
- Ddx1 (Dead-box-1): involved in, IEP PMID:8666277
- Doc1 (Dorsocross1): involved in, IMP PMID:14732398
- Eip63E (Ecdysone-induced protein 63E): involved in, IMP PMID:10772789
- Elba1 (Early boundary activity 1): involved in, IEP PMID:9332389
- ems (empty spiracles): involved in, IMP PMID:10640700; IMP PMID:7576627
- exu (exuperantia): involved in, HMP PMID:2492966
- InR (Insulin-like receptor): involved in, IEP PMID:2454394; IEP PMID:3934169
- KCNQ (KCNQ potassium channel): involved in, IMP PMID:16267222
- kn (knot): involved in, IMP PMID:10477305
- lolal (lola like): involved in, IMP PMID:12556479
- mei-41 (meiotic 41): involved in, TAS PMID:11063934
- mirr (mirror): involved in, IEP PMID:9136934; IMP PMID:9136934
- oc (ocelliless): involved in, IMP PMID:7576627; IMP PMID:8608920
- phtm (phantom): involved in, IMP PMID:1551578
- Rif1 (Rap1 interacting factor 1): involved in, IMP PMID:29746464
- SelG (Selenoprotein G): involved in, IDA PMID:11493597
- Sema1b (Semaphorin 1b): involved in, IEP PMID:10704872
- Sema5c (Semaphorin 5c): involved in, IEP PMID:10704872
- Smurf (SMAD specific E3 ubiquitin protein ligase): involved in, IMP PMID:11703946
- spo (spook): involved in, IMP PMID:16949568
- step (steppke): involved in, IMP PMID:24120639
- upd1 (unpaired 1): involved in, IEA
- upd2 (unpaired 2): involved in, IEA
- upd3 (unpaired 3): involved in, IEA
- Wee1 (Wee1 kinase): involved in, TAS PMID:14616073

Further genes annotated to more specific terms (134):
chic, Dab, EcR, arm, spi, kirre, Sec61alpha, sqh, Apc2, Rap1, mbc, zfh1, tsh, Pkn, shot, lncRNA:acal, emc, jar, RhoGEF2, Dok, Rac2, Nrx-IV, Traf4, Npc1b, tkv,
dia, sns, Lkb1, Shark, alph, chrb, Ack-like, prg, Inx3, gbb, Cka, Src42A, Rab5, ena, scb, sced, pyd, Vav, Cdc42, rho, Eb1, Sac1, Myo10A, bsk, ush,
Pvr, mmy, Ggamma1, faf, peb, scyl, Abl, Rab11, ecd, Dronc, rib, Mtl, Cp190, shn, Hakai, cv-c, Rho1, Btk, Tak1, jumu, Klf15, rhea, Nmt, put, stck,
mys, Traf6, cbt, AGO2, ed, msn, Pak, Pvf1, yrt, dsh, shd, srp, wg, alpha-Cat, Rab30, pum, cno, Rok, sinu, Mbs, aop, hid, scrib, PDZ-GEF, thr,
lwr, shg, sr, Ack, sad, kay, hep, cora, Mcr, raw, Egfr, sgg, Ras85D, POSH, slpr, barr, scaf, dpp, FER, pcm, Jra, puc, zip, l(2)gl, dlg1,
dib, Col4a1, l(3)mbt, crb, Rac1, tup, N, Arpc1, Arp3
